Organism: Homo sapiens
Source: Enrichr library Rummagene transcription factors
Set type: gene sets mined from supplementary tables of open-access papers
Resource: https://rummagene.com/

Genes (19):
- ABHD8 (abhydrolase domain containing 8)
- AKAP8L (A-kinase anchoring protein 8 like)
- AP1M1 (adaptor related protein complex 1 subunit mu 1)
- BABAM1 (BRISC and BRCA1 A complex member 1)
- CALR3 (calreticulin 3)
- CHERP (calcium homeostasis endoplasmic reticulum protein)
- COLGALT1 (collagen beta(1-O)galactosyltransferase 1)
- EPS15L1 (epidermal growth factor receptor pathway substrate 15 like 1)
- FCHO1 (FCH and mu domain containing endocytic adaptor 1)
- GTPBP3 (GTP binding protein 3, mitochondrial)
- KLF2 (KLF transcription factor 2)
- NIBAN3 (niban apoptosis regulator 3)
- NR2F6 (nuclear receptor subfamily 2 group F member 6)
- PGLS (6-phosphogluconolactonase)
- RAB8A (RAB8A, member RAS oncogene family)
- SLC27A1 (solute carrier family 27 member 1)
- SLC35E1 (solute carrier family 35 member E1)
- USE1 (unconventional SNARE in the ER 1)
- USHBP1 (USH1 protein network component harmonin binding protein 1)

Gene list: PMC2742312-1479-7364-3-3-221-S3.PDF-370-AKAP8 AKAP8
Study: PMC2742312
